Organism: Drosophila melanogaster
Source: Alliance of Genome Resources disease annotations
Evidence codes: IEA electronic annotation

Associated genes (230):
- Abl (Abl tyrosine kinase): implicated via orthology, IEA based on ABL1 (Hsa) | marker via orthology, IEA based on ABL1 (Hsa)
- AIMP3: marker via orthology, IEA based on EEF1E1 (Hsa)
- Akt: implicated via orthology, IEA based on AKT1 (Hsa) | marker via orthology, IEA based on AKT1 (Hsa); IEA based on AKT2 (Hsa), Akt2 (Rno)
- alpha-Est3: marker via orthology, IEA based on CES1 (Hsa) | implicated via orthology, IEA based on CES1 (Hsa)
- alpha-Est4: marker via orthology, IEA based on CES1 (Hsa) | implicated via orthology, IEA based on CES1 (Hsa)
- alpha-Est5: marker via orthology, IEA based on CES1 (Hsa) | implicated via orthology, IEA based on CES1 (Hsa)
- Apc: implicated, CEA (Apc<Q8>) PMID:28708826; CEA (P{GD13500}unspecified|P{UAS-Ras85D.V12.U}unspecified|P{UAS-A) PMID:27897178; CEA (P{UAS-Ras85D.V12.U}unspecified|P{UAS-Apc.RNAi.U}unspecified|) PMID:27897178; 3 more | implicated via orthology, IEA based on APC (Hsa), Apc (Mmu)
- Apc2: implicated, CEA (Apc2<g10>|Apc<Q8>) PMID:19502486; CEA (Apc<Q8>|Apc2<33>) PMID:19502486 | implicated via orthology, IEA based on APC (Hsa), Apc (Mmu)
- arm: marker via orthology, IEA based on Ctnnb1 (Rno); IEA based on CTNNB1 (Hsa)
- Asap: marker via orthology, IEA based on ASAP3 (Hsa)
- Atf-2: marker via orthology, IEA based on ATF7 (Hsa)
- aurA: implicated via orthology, IEA based on AURKA (Hsa)
- Axn: implicated via orthology, IEA based on AXIN2 (Hsa)
- B-H1 (BarH1): marker via orthology, IEA based on BARHL2 (Hsa)
- B-H2: marker via orthology, IEA based on BARHL2 (Hsa)
- babo: implicated via orthology, IEA based on TGFBR1 (Hsa)
- Bap170: implicated via orthology, IEA based on ARID2 (Hsa)
- bel: marker via orthology, IEA based on DDX3X (Hsa)
- BHD: implicated via orthology, IEA based on FLCN (Hsa)
- bi (bifid): marker via orthology, IEA based on TBX3 (Hsa)
- Blimp-1: marker via orthology, IEA based on PRDM1 (Hsa)
- Brf: implicated via orthology, IEA based on BRF1 (Sce)
- bsk: implicated via orthology, IEA based on MAPK9 (Hsa)
- Btk: marker via orthology, IEA based on BTK (Hsa)
- btl: implicated via orthology, IEA based on FGFR3 (Hsa)
- Bub1: implicated via orthology, IEA based on BUB1 (Hsa)
- BubR1: implicated via orthology, IEA based on BUB1 (Hsa)
- Calr: marker via orthology, IEA based on CALR (Hsa)
- Cbl: marker via orthology, IEA based on CBL (Hsa)
- CG10086: marker via orthology, IEA based on Txnip (Rno)
- CG1105: marker via orthology, IEA based on Txnip (Rno)
- CG11964 (uncharacterized protein): implicated via orthology, IEA based on CTNNBL1 (Hsa)
- CG14073: implicated via orthology, IEA based on BCOR (Hsa)
- CG14507: implicated via orthology, IEA based on PLA2G2A (Hsa)
- CG18745 (uncharacterized protein): marker via orthology, IEA based on Txnip (Rno)
- CG18746: marker via orthology, IEA based on Txnip (Rno)
- CG18747 (uncharacterized protein): marker via orthology, IEA based on Txnip (Rno)
- CG18748: marker via orthology, IEA based on Txnip (Rno)
- CG2641: marker via orthology, IEA based on Txnip (Rno)
- CG2972: implicated via orthology, IEA based on NOB1 (Sce)
- CG2993: marker via orthology, IEA based on Txnip (Rno)
- CG30016: marker via orthology, IEA based on TTR (Hsa)
- CG30108: implicated via orthology, IEA based on MDM35 (Sce)
- CG30109: implicated via orthology, IEA based on MDM35 (Sce)
- CG30122: marker via orthology, IEA based on HNRNPU (Hsa)
- CG34404: implicated via orthology, IEA based on MCC (Hsa)
- CG43366: marker via orthology, IEA based on SERPINF1 (Hsa)
- CG4757: marker via orthology, IEA based on CES1 (Hsa) | implicated via orthology, IEA based on CES1 (Hsa)
- CG4887: implicated via orthology, IEA based on RBM10 (Hsa)
- CG4896: implicated via orthology, IEA based on RBM10 (Hsa)
- chico: marker via orthology, IEA based on IRS4 (Hsa)
- ci: marker via orthology, IEA based on GLI1 (Hsa)
- clt: marker via orthology, IEA based on CES1 (Hsa) | implicated via orthology, IEA based on CES1 (Hsa)
- cnc: marker via orthology, IEA based on Nfe2l2 (Rno)
- Ctns: implicated via orthology, IEA based on ERS1 (Sce)
- Ctps: marker via orthology, IEA based on CTPS2 (Hsa)
- cv-c (crossveinless c): implicated via orthology, IEA based on DLC1 (Hsa)
- CycD: implicated via orthology, IEA based on CCND1 (Hsa) | marker via orthology, IEA based on CCND2 (Hsa)
- Cyp12a4: marker via orthology, IEA based on CYP24A1 (Hsa) | implicated via orthology, IEA based on CYP24A1 (Hsa)
- Cyp12a5: marker via orthology, IEA based on CYP24A1 (Hsa) | implicated via orthology, IEA based on CYP24A1 (Hsa)
- Cyp12b2: marker via orthology, IEA based on CYP24A1 (Hsa) | implicated via orthology, IEA based on CYP24A1 (Hsa)
- Cyp12c1: marker via orthology, IEA based on CYP24A1 (Hsa) | implicated via orthology, IEA based on CYP24A1 (Hsa)
- Cyp12d1-d (Cytochrome P450 12d1 distal): implicated via orthology, IEA based on CYP24A1 (Hsa) | marker via orthology, IEA based on CYP24A1 (Hsa)
- Cyp12d1-p: implicated via orthology, IEA based on CYP24A1 (Hsa) | marker via orthology, IEA based on CYP24A1 (Hsa)
- Cyp12e1: implicated via orthology, IEA based on CYP24A1 (Hsa) | marker via orthology, IEA based on CYP24A1 (Hsa)
- Cyp301a1: implicated via orthology, IEA based on CYP24A1 (Hsa) | marker via orthology, IEA based on CYP24A1 (Hsa)
- Cyp303a1: implicated via orthology, IEA based on CYP2E1 (Hsa)
- Cyp49a1: implicated via orthology, IEA based on CYP24A1 (Hsa) | marker via orthology, IEA based on CYP24A1 (Hsa)
- da: marker via orthology, IEA based on TCF3 (Hsa) | implicated via orthology, IEA based on TCF3 (Hsa)
- Dad: implicated via orthology, IEA based on SMAD7 (Hsa)
- Dcr-1: implicated via orthology, IEA based on DICER1 (Hsa) | marker via orthology, IEA based on DICER1 (Hsa)
- Ddr: marker via orthology, IEA based on DDR1 (Hsa) | implicated via orthology, IEA based on DDR2 (Hsa)
- Det: marker via orthology, IEA based on BIRC5 (Hsa)
- Diap1: marker via orthology, IEA based on BIRC2 (Hsa), BIRC3 (Hsa); IEA based on BIRC3 (Hsa), XIAP (Hsa)
- Diap2: marker via orthology, IEA based on BIRC3 (Hsa), XIAP (Hsa); IEA based on BIRC2 (Hsa), BIRC3 (Hsa)
- DNAlig4: implicated via orthology, IEA based on LIG4 (Hsa)
- E(z): implicated via orthology, IEA based on EZH2 (Hsa) | marker via orthology, IEA based on EZH2 (Hsa)
- E5 (E5): implicated via orthology, IEA based on EMX2 (Hsa)
- eEF2 (eukaryotic translation elongation factor 2): marker via orthology, IEA based on EEF2 (Hsa)
- eEF5: marker via orthology, IEA based on EIF5A (Hsa)
- Egfr: implicated via orthology, IEA based on EGFR (Hsa); IEA based on ERBB4 (Hsa) | marker via orthology, IEA based on EGFR (Hsa)
- emb: implicated via orthology, IEA based on XPO1 (Hsa)
- ems: implicated via orthology, IEA based on EMX2 (Hsa)
- Ercc1: implicated via orthology, IEA based on ERCC1 (Hsa) | marker via orthology, IEA based on ERCC1 (Hsa)
- Est-P: implicated via orthology, IEA based on CES1 (Hsa) | marker via orthology, IEA based on CES1 (Hsa)
- FASN1: marker via orthology, IEA based on FASN (Hsa)
- FASN2: marker via orthology, IEA based on FASN (Hsa)
- FASN3: marker via orthology, IEA based on FASN (Hsa)
- fkh: marker via orthology, IEA based on FOXA1 (Hsa)
- FoxP: implicated via orthology, IEA based on FOXP3 (Hsa)
- fra: implicated via orthology, IEA based on DCC (Hsa)
- Gad1: marker via orthology, IEA based on GAD1 (Hsa)
- GATAd: marker via orthology, IEA based on GATA1 (Hsa)
- Gclc: marker via orthology, IEA based on GCLC (Hsa)
- Gcn2: implicated via orthology, IEA based on GCN2 (Sce)
- Gpxl (Glutathione peroxidase-like): implicated via orthology, IEA based on GPX1 (Hsa) | marker via orthology, IEA based on GPX1 (Hsa)
- GstT1: implicated via orthology, IEA based on GSTT1 (Hsa)
- GstT2: implicated via orthology, IEA based on GSTT1 (Hsa)
- GstT3: implicated via orthology, IEA based on GSTT1 (Hsa)
- GstT4: implicated via orthology, IEA based on GSTT1 (Hsa)
- Gtpx: implicated via orthology, IEA based on GPX4 (Hsa)
- hay: marker via orthology, IEA based on ERCC3 (Hsa)
- hbn: implicated via orthology, IEA based on ALX4 (Hsa)
- HDAC1: marker via orthology, IEA based on HDAC1 (Hsa)
- HDAC3: marker via orthology, IEA based on HDAC3 (Hsa)
- HDAC4: marker via orthology, IEA based on HDAC5 (Hsa), HDAC7 (Hsa)
- Hex-C: marker via orthology, IEA based on Hk1 (Rno)
- Hex-t2: marker via orthology, IEA based on Hk1 (Rno)
- hh: marker via orthology, IEA based on SHH (Hsa)
- HnRNP-K: marker via orthology, IEA based on HNRNPK (Hsa)
- hop: implicated via orthology, IEA based on JAK1 (Hsa)
- Hsc70-1: marker via orthology, IEA based on HSPA8 (Hsa)
- Hsc70-4: marker via orthology, IEA based on HSPA8 (Hsa)
- htl: implicated via orthology, IEA based on FGFR3 (Hsa)
- HtrA2: marker via orthology, IEA based on HTRA1 (Hsa), HTRA2 (Hsa); IEA based on HTRA1 (Hsa)
- hyx (hyrax): marker via orthology, IEA based on CDC73 (Hsa)
- IP3K1 (Inositol 1,4,5-triphosphate kinase 1): implicated via orthology, IEA based on ITPKC (Hsa)
- Jhedup: marker via orthology, IEA based on CES1 (Hsa) | implicated via orthology, IEA based on CES1 (Hsa)
- JhI-21: marker via orthology, IEA based on SLC7A5 (Hsa)
- kay: marker via orthology, IEA based on FOSL2 (Hsa)
- Kdm3: marker via orthology, IEA based on KDM3B (Hsa)
- Kdm4A: implicated via orthology, IEA based on KDM4B (Hsa)
- Kdm4B: implicated via orthology, IEA based on KDM4B (Hsa)
- Kdm5 (Lysine demethylase 5): marker via orthology, IEA based on KDM5C (Hsa)
- Klp10A: marker via orthology, IEA based on KIF2C (Hsa)
- Klp59C: marker via orthology, IEA based on KIF2C (Hsa)
- Klp59D: marker via orthology, IEA based on KIF2C (Hsa)
- Klp67A: marker via orthology, IEA based on KIF18A (Hsa)
- kug: implicated via orthology, IEA based on FAT1 (Hsa)
- Kul (Kuzbanian-like): marker via orthology, IEA based on ADAM10 (Hsa)
- kuz: marker via orthology, IEA based on ADAM10 (Hsa)
- lilli: marker via orthology, IEA based on AFF4 (Hsa)
- Lnk: implicated via orthology, IEA based on SH2B3 (Hsa)
- lok: implicated via orthology, IEA based on CHEK2 (Hsa)
- LRP1: implicated via orthology, IEA based on LRP1B (Hsa)
- Med: implicated, CEA (P{GD13500}unspecified|P{UAS-Ras85D.V12.U}unspecified|P{UAS-A) PMID:27897178; CEA (P{UAS-Ras85D.V12.U}unspecified|P{UAS-Apc.RNAi.U}unspecified|) PMID:27897178
- mei-9: marker via orthology, IEA based on ERCC4 (Hsa)
- Meltrin: marker via orthology, IEA based on ADAM28 (Hsa)
- Mer: implicated via orthology, IEA based on NF2 (Hsa)
- Mi-2: marker via orthology, IEA based on CHD4 (Hsa) | implicated via orthology, IEA based on CHD4 (Hsa)
- Mkk4: implicated via orthology, IEA based on MAP2K4 (Hsa)
- Mlh1: implicated via orthology, IEA based on MLH1 (Hsa), MLH1 (Sce)
- mnd: marker via orthology, IEA based on SLC7A5 (Hsa)
- mor: marker via orthology, IEA based on SMARCC1 (Hsa)
- msn: marker via orthology, IEA based on MAP4K4 (Hsa)
- Myc: implicated via orthology, IEA based on MYC (Hsa)
- Myd88: marker via orthology, IEA based on MYD88 (Hsa) | implicated via orthology, IEA based on MYD88 (Hsa)
- N: implicated, CEA (P{GD14477}unspecified) PMID:35448502
- nan: implicated via orthology, IEA based on TRPV3 (Hsa)
- Ndc80 (Ndc80): marker via orthology, IEA based on NDC80 (Hsa)
- nec: marker via orthology, IEA based on SERPINA1 (Hsa)
- nej: implicated via orthology, IEA based on EP300 (Hsa)
- Nmdar2: implicated via orthology, IEA based on GRIN2A (Hsa)
- Nrg: marker via orthology, IEA based on L1CAM (Hsa)
- osa: marker via orthology, IEA based on ARID1A (Hsa)
- Osbp: marker via orthology, IEA based on OSBP (Hsa)
- p53: implicated, CEA (P{GD13500}unspecified|P{UAS-Ras85D.V12.U}unspecified|P{UAS-A) PMID:27897178; CEA (P{UAS-Ras85D.V12.U}unspecified|P{UAS-Apc.RNAi.U}unspecified|) PMID:27897178; CEA (P{UAS-Ras85D.V12.U}unspecified|P{UAS-Apc,Apc2,p53,Med,Pten,c) PMID:35448502 | implicated via orthology, IEA based on TP53 (Hsa), TP73 (Hsa); IEA based on TP73 (Hsa) | marker via orthology, IEA based on TP53 (Hsa), Tp53 (Rno)
- pan: implicated via orthology, IEA based on TCF7L2 (Hsa)
- Pgant9: implicated via orthology, IEA based on GALNT12 (Hsa)
- PHDP: implicated via orthology, IEA based on PHOX2B (Hsa)
- phtm: implicated via orthology, IEA based on CYP2E1 (Hsa)
- Pi3K21B: marker via orthology, IEA based on PIK3R1 (Hsa)
- Pi3K92E: marker via orthology, IEA based on PIK3CB (Hsa) | implicated via orthology, IEA based on PIK3CD (Hsa)
- Pli: implicated via orthology, IEA based on PELI1 (Hsa)
- PolD1: implicated via orthology, IEA based on POL3 (Sce); IEA based on POLD1 (Hsa)
- PolE1: implicated via orthology, IEA based on POLE (Hsa); IEA based on POL2 (Sce), POLE (Hsa)
- polybromo: marker via orthology, IEA based on PBRM1 (Hsa)
- Pph13: implicated via orthology, IEA based on ALX4 (Hsa)
- Prx1: marker via orthology, IEA based on PRDX2 (Hsa)
- Prx2: marker via orthology, IEA based on PRDX2 (Hsa)
- Pten: implicated, CEA (P{GD13500}unspecified|P{UAS-Ras85D.V12.U}unspecified|P{UAS-A) PMID:27897178 | marker via orthology, IEA based on PTEN (Hsa)
- Pvr: implicated via orthology, IEA based on KDR (Hsa)
- Rab1: implicated via orthology, IEA based on YPT1 (Sce)
- Rac1: marker via orthology, IEA based on RAC1 (Hsa) | implicated via orthology, IEA based on RAC1 (Hsa)
- Rac2: marker via orthology, IEA based on RAC1 (Hsa) | implicated via orthology, IEA based on RAC1 (Hsa)
- Raf: implicated via orthology, IEA based on BRAF (Hsa)
- Ranbp21: implicated via orthology, IEA based on XPO5 (Hsa)
- Ras64B: implicated via orthology, IEA based on RAS1 (Sce), RAS2 (Sce)
- Ras85D: implicated, CEA (P{UAS-Ras85D.V12}unspecified) PMID:22498775; CEA (P{GD13500}unspecified|P{UAS-Ras85D.V12.U}unspecified|P{UAS-A) PMID:27897178; CEA (P{UAS-Ras85D.V12.U}unspecified|P{UAS-Apc.RNAi.U}unspecified|) PMID:27897178; 2 more | implicated via orthology, IEA based on NRAS (Hsa), RAS1 (Sce), RAS2 (Sce); IEA based on KRAS (Hsa)
- raskol: marker via orthology, IEA based on DAB2IP (Hsa)
- rdx: marker via orthology, IEA based on SPOP (Hsa)
- Rho1: marker via orthology, IEA based on RHOA (Hsa)
- rictor: marker via orthology, IEA based on RICTOR (Hsa)
- Set2: implicated via orthology, IEA based on SETD2 (Hsa)
- SH3PX1: implicated, CEA (P{TRiP.JF02730}unspecified) PMID:31006650; CEA (SH3PX1<d1>) PMID:31006650; CEA (SH3PX1<HK62b>|SH3PX1<d1>) PMID:31006650; 1 more
- sima: marker via orthology, IEA based on HIF1A (Hsa)
- sl: marker via orthology, IEA based on PLCG1 (Hsa)
- smal: marker via orthology, IEA based on DDR1 (Hsa) | implicated via orthology, IEA based on DDR2 (Hsa)
- SMC2: marker via orthology, IEA based on SMC2 (Hsa)
- smo: marker via orthology, IEA based on SMO (Hsa)
- spel1: implicated via orthology, IEA based on MSH2 (Hsa)
- spn-A: implicated via orthology, IEA based on RAD51 (Sce)
- Spn27A: marker via orthology, IEA based on SERPINA1 (Hsa)
- Spn28B: marker via orthology, IEA based on SERPINA1 (Hsa)
- Spn28Da: marker via orthology, IEA based on SERPINA1 (Hsa)
- Spn28Db: marker via orthology, IEA based on SERPINA1 (Hsa)
- Spn28Dc: marker via orthology, IEA based on SERPINA1 (Hsa)
- Spn28F: marker via orthology, IEA based on SERPINA1 (Hsa)
- Spn31A (Serpin 31A): marker via orthology, IEA based on SERPINA1 (Hsa)
- Spn38F: marker via orthology, IEA based on SERPINA1 (Hsa)
- Spn42Dd: marker via orthology, IEA based on SERPINA1 (Hsa)
- Spn43Aa: marker via orthology, IEA based on SERPINA1 (Hsa)
- Spn47C: marker via orthology, IEA based on SERPINA1 (Hsa)
- Spn53F (Serpin 53F): marker via orthology, IEA based on SERPINA1 (Hsa)
- Spn55B: marker via orthology, IEA based on SERPINA1 (Hsa)
- Spn85F: marker via orthology, IEA based on SERPINF1 (Hsa)
- Spn88Ea: marker via orthology, IEA based on SERPINA1 (Hsa)
- Spn88Eb: marker via orthology, IEA based on SERPINA1 (Hsa)
- Src42A: implicated, CEA (P{UAS-Src42A.CA}unspecified) PMID:24788409 | implicated via orthology, IEA based on SRC (Hsa)
- Src64B: implicated, CEA (P{UAS-Src64B.C}unspecified) PMID:24788409
- srp (serpent): marker via orthology, IEA based on GATA1 (Hsa)
- Stat92E: implicated via orthology, IEA based on Stat3 (Mmu)
- Stim: implicated via orthology, IEA based on STIM1 (Hsa)
- su(r): implicated via orthology, IEA based on Dpyd (Rno)
- tefu: marker via orthology, IEA based on ATM (Hsa)
- Tehao: implicated via orthology, IEA based on TLR2 (Hsa)
- Tes: marker via orthology, IEA based on TES (Hsa)
- Tet: marker via orthology, IEA based on TET2 (Hsa)
- TH1: implicated via orthology, IEA based on NELFCD (Hsa)
- Tl: implicated via orthology, IEA based on TLR2 (Hsa)
- Toll-9: implicated via orthology, IEA based on TLR2 (Hsa)
- Tsp: marker via orthology, IEA based on THBS1 (Hsa)
- Utx: implicated via orthology, IEA based on KDM6A (Hsa)
- Uvrag: implicated, CEA (P{TRiP.HMS01357}unspecified) PMID:26921396; CEA (Uvrag<B21>) PMID:26921396; CEA (PBac{SAstopDsRed}Uvrag<LL03097>) PMID:26921396
- WDR79: implicated via orthology, IEA based on WRAP53 (Hsa) | marker via orthology, IEA based on WRAP53 (Hsa)
- wts: marker via orthology, IEA based on LATS2 (Hsa)
- Xpd: marker via orthology, IEA based on ERCC2 (Hsa)
- XRCC1: implicated via orthology, IEA based on XRCC1 (Hsa)
- yki: marker via orthology, IEA based on YAP1 (Hsa)
- zfh2: marker via orthology, IEA based on ZFHX3 (Hsa)

Further genes annotated to more specific terms (139):
Adhr, agt, AMPKalpha, AnxB11, Arp1, Arp2, Arp3, Arpc2, Atg101, B52, bbg, BORCS5, Brd7-9, Brd8, BthD, Caf1-180, CAH1, CAH16, CAH4, CAH5, CAH6, CAH7, CAH9, Cat, CatB,
Cbs, Cdc14, CG10226, CG13186, CG13950, CG15147, CG17652, CG18814, CG2201, CG4842, CG7231, CG7497, Cht10, Cht7, Cht9, Crk, CycG, Cyp304a1, Cyp305a1, Dark, Daxx, dco, Dcp-1, Decay, Dok,
Drice, Dsp1, eag, Ephrin, Fbp2, FeCH, fs(1)h, ftz-f1, Fur1, Fur2, gskt, GstO1, GstO2, GstO3, hep, hiw, Hml, Hs3st-B, Hsp83, hyd, Idgf1, Idgf2, Idgf3, Idgf4, Idgf5,
Idgf6, IKKbeta, Jra, Ku80, Lerp, lic, lz, Mdr49, Mdr50, Mdr65, mei-41, mre11, Msh6, mt:CoII, mTor, mys, nbs, Nca, Ncoa6, Nf1, Nos, Oatp33Ea, Oatp58Da, Oatp58Db, Oatp58Dc,
p38a, p38b, Pc, Pdh, Pfas, pnr, Prosbeta1, Psc, Psi, Ptp10D, Ptp4E, puml, put, RIOK1, rl, RNaseX25, RpL40, Rsph1, rump, RunxA, RunxB, S6k, SAK, scf, se,
SF2, sgg, Smox, Snr1, Sps1, tai, Tpst, trr, trx, Ts, vtd, wmd, Wnt5, YME1L

Disease: colorectal cancer
A large intestine cancer that is located in the colon and/or located in the rectum.
Identifier: DOID:9256
Synonyms: colorectal cancers; CRC; malignant colorectal neoplasm; PLA2G2A-RELATED CONDITION; SMAD7-related condition
Parent terms: is a large intestine cancer; is a Colorectal Neoplasms
Child terms with annotated genes: colorectal carcinoma (144); rectum cancer (22); colon cancer (148)
